# abnormal pup retrieval

Organism: Mus musculus
Source: Mouse Genome Informatics, Mammalian Phenotype annotations of single-gene genotypes

any anomaly in the ability of a nesting female to retrieve stray pups to the nest or a delay in retrieving stray pups

Genes whose perturbation gives this phenotype (17):
- Esr1 (estrogen receptor 1 (alpha)): Esr1<tm1Ksk>/Esr1<tm1Ksk> PMID:9832446
- Fosb (Fos B proto-oncogene, AP-1 transcription factor subunit): Fosb<tm1Meg>/Fosb<tm1Meg> PMID:8706134
- Fyn (Fyn proto-oncogene, Src family tyrosine kinase): Fyn<tm1Yik>/Fyn<tm1Yik> PMID:15154672
- Gabrd (gamma-aminobutyric acid (GABA) A receptor, subunit delta): Gabrd<tm1Geh>/Gabrd<tm1Geh> PMID:18667149
- Gnal (guanine nucleotide binding protein, alpha stimulating, olfactory type): Gnal<tm1Rax>/Gnal<tm1Rax> PMID:9459443
- Grin1 (glutamate receptor, ionotropic, NMDA1 (zeta 1)): Grin1<tm1.1Phs>/Grin1<+> PMID:10729336
- Map6 (microtubule-associated protein 6): Map6<tm1Job>/Map6<tm1Job> PMID:12231625
- Mbd2 (methyl-CpG binding domain protein 2): Mbd2<tm1Bh>/Mbd2<tm1Bh> PMID:11274056
- Mest (mesoderm specific transcript): Mest<tm1Masu>/Mest<+> PMID:9771709
- Oca2 (oculocutaneous albinism II): Oca2<p-25H>/Oca2<p-25H> PMID:9689098
- Oxtr (oxytocin receptor): Oxtr<tm1.1Knis>/Oxtr<tm1.1Knis> PMID:16249339
- Peg3 (paternally expressed 3): Peg3<tm1Masu>/Peg3<+> PMID:10195900
- Prlr (prolactin receptor): Prlr<tm1Cnp>/Prlr<+> PMID:9009200; Prlr<tm1Cnp>/Prlr<tm1Cnp> PMID:9751488; Prlr<tm1Cnp>/Prlr<+> PMID:9751488
- Shank2 (SH3 and multiple ankyrin repeat domains 2): Shank2<tm1Mgle>/Shank2<tm1Mgle> PMID:22699620
- Thra (thyroid hormone receptor alpha): Thra<tm2Ven>/Thra<tm2Ven> PMID:11731613
- Tph2 (tryptophan hydroxylase 2): Tph2<tm1Bdr>/Tph2<tm1Bdr> PMID:19520831
- Vrk3 (vaccinia related kinase 3): Vrk3<Gt(YTA189)Byg>/Vrk3<Gt(YTA189)Byg> PMID:28899869

Identifier: MP:0001384
Parent terms: is a abnormal offspring retrieval
